# cfa-miR-8894

Organism: Canis lupus familiaris
Source: miRDB v6.0
Method: targets predicted by MirTarget, scored from 50 to 100; a score above 80 is most likely real

Predicted targets, score 80 to 90 (3):
CRBN, VTI1A, MAP1B

Predicted targets, score 90 to 100 (2):
KATNAL2, LOC480441

Transcript models since retired from RefSeq, score 80 or more (3):
- XM_005622834
- XM_005635886
- XM_014120603
